central nervous system formation
Danio rerio, Gene Ontology annotations

The process that gives rise to the central nervous system. This process pertains to the initial formation of a structure from unspecified parts. The central nervous system is the core nervous system that serves an integrating and coordinating function. In vertebrates it consists of the brain, spinal cord and spinal nerves. In those invertebrates with a central nervous system it typically consists of a brain, cerebral ganglia and a nerve cord.

Identifier: GO:0021556
Parent terms: is a anatomical structure formation involved in morphogenesis; part of central nervous system morphogenesis
Aspect: biological process
Evidence codes: IEA electronic annotation; IMP mutant phenotype

Genes annotated directly (3):
- acvr1l (activin A receptor, type 1 like): acts upstream of or within, IMP PMID:11165484
- sptbn1 (spectrin, beta, non-erythrocytic 1): involved in, IEA
- sptbn4b (spectrin, beta, non-erythrocytic 4b): involved in, IEA
